GO term: regulation of innate immune response
Species: Arabidopsis thaliana
Database: Gene Ontology annotations
Description: Any process that modulates the frequency, rate or extent of the innate immune response, the organism's first line of defense against infection.
Identifier: GO:0045088
Parent terms: is a regulation of response to biotic stimulus; is a regulation of defense response; is a regulation of response to external stimulus; is a regulation of immune response
Regulates: regulates innate immune response
Child terms with annotated genes: regulation of plant-type hypersensitive response (28); positive regulation of innate immune response (101); negative regulation of innate immune response (24); regulation of pattern recognition receptor signaling pathway (7); regulation of age-related resistance (1); regulation of antifungal innate immune response (2)
Aspect: biological process
Evidence codes: IEP expression pattern; IGI genetic interaction; IMP mutant phenotype

Genes annotated directly (9):
- AS1 (myb-like HTH transcriptional regulator family protein): acts upstream of or within, IMP PMID:18003921
- AT1G17600 (Disease resistance protein (TIR-NBS-LRR class) family): acts upstream of or within, IGI with AT1G17610 PMID:27699788
- AT1G44830 (Integrase-type DNA-binding superfamily protein): acts upstream of or within, IMP PMID:27445230
- AT3G14840 (Leucine-rich repeat transmembrane protein kinase): acts upstream of or within, IMP PMID:25036661
- AT4G16355 (ncRNA): acts upstream of or within, IEP PMID:28400491
- AT5G05300 (uncharacterized protein): acts upstream of or within, IMP PMID:27618493
- AT5G18610 (Protein kinase superfamily protein): involved in, IMP PMID:24750441
- MAPKKK5 (mitogen-activated protein kinase kinase kinase 5): involved in, IMP PMID:27679653
- MEMB12 (membrin 12): acts upstream of or within, IMP PMID:21549312

Further genes annotated to more specific terms (133):
AT5G15080 AT2G31345 TTR1 SCD1 RPS2 AT3G28690 HBI1 LOL1 RLP18 BIK1 RPS4 Kin3 CRT1 AT3G09830 AT1G72540 RIN3 ATERDJ3B UGT73C7 AT5G45060 SDF2 WRKY70 AT1G72840 AT1G06135 FZL RIN2
NUDT7 RIN4 AT1G64460 TMM AOC4 AT5G11410 PK1B ARSK1 AT2G01210 RIPK APK1A GLR3.3 CIB1 NAK AT3G01300 MKK3 NAC6 AHL19 ADF4 AT1G11960 GLR3.6 AT1G72890 PRXCB SAR3 AT1G72940
AHL20 SD1-29 AT3G51570 GLIP1 PAPS1 CPSF30 ERF4 CST ESC MKP2 AT1G47370 RLP42 APK2A AT5G25440 EFS GRL BEE2 AT5G65600 AT3G21650 ERF-1 AT2G45180 PBL1 CHIA FLS2 RAP2.7
MPK6 ACD2 ERF8 MYB72 AT1G72860 SIZ1 BPA1 ERF2 CERK1 AT3G45430 AT3G09980 AOC1 PBS3 PEN3 LYK3 EFR CLC-D SOBER1 LECRKA4.1 RPS5 AT3G57730 BOP1 AT4G19530 AT5G01020 GILP
MAP3KA BGLU42 LIF2 RLP23 MKS1 JAR1 RIN13 AT5G35580 MOS2 AT1G64300 AOC3 AGF2 PBA1 AT3G01310 AT5G56460 AT2G07180 AT1G67950 AT5G11400 PBS1 XLG2 AT5G03320 AT1G61590 AT4G22305 BOP2 GSL05
SOBIR1 IDD4 AOC2 AT4G17720 AT3G22600 PRXCA TOE2 RPP1
